positive regulation of cell proliferation by VEGF-activated platelet derived growth factor receptor signaling pathway
Bos taurus, Gene Ontology annotations

The series of molecular signals initiated by vascular endothelial growth factor (VEGF) binding to a platelet-derived growth factor receptor (PDGFR) on the surface of a cell, which activates or increases the frequency, rate or extent of cell proliferation.

Identifier: GO:0038091
Synonyms: positive regulation of cell proliferation by VEGF-activated platelet derived growth factor receptor signalling pathway; positive regulation of cell proliferation by VEGF/PDGFR signaling pathway
Parent terms: is a positive regulation of cell population proliferation; is a VEGF-activated platelet-derived growth factor receptor signaling pathway
Aspect: biological process
Evidence codes: IEA electronic annotation

Genes annotated directly (1):
- PDGFRB (platelet derived growth factor receptor beta): involved in, IEA
